Organism: Homo sapiens
Source: ChEA3 tissue library, heart
Content: genes co-expressed with the factor in samples of this tissue

Co-expressed genes (300):
VIL1, F7, LINGO2, MYO5B, ISX, HNF1B, AMOT, UNC5D, SMARCC1, CPN1, EPHA6, SLC39A5, CLEC2A, FLRT3, BRWD3, SEMA3E, RFX6, TOX3, CCDC34, SERINC5, MARVELD2, UGT3A1, CELF4, A1CF, NPM1,
GSTA2, C5, C2orf72, RPL5, TPT1, CRACD, MYO6, SHTN1, EPCAM, PLPPR1, TMPRSS2, CASK, SRSF12, SHH, MTTP, FOXA1, KCNK10, SLC44A4, RPL15, NME8, GRHL2, ACVR2B, RAB3C, PARD6G, NOL4L,
AMN, UNC93A, STRBP, DSG2, MED28, CBX1, KLRF2, WNK3, OTX2, MNX1, DSCAM, GPC3, ZNF280B, SKP2, PARD6B, NUCLEOLIN, OCLN, PRDM6, TMEM97, ZNF334, PTCHD1, ACRV1, RCN2, USP51, USP27X,
TRPC5, HMGA2, CLDN2, RPS6KA6, KIAA1958, GJB1, OVOL2, WDHD1, FZD5, XRCC5, HUNK, IGDCC4, RASSF10, STXBP5L, SOAT2, MAGEL2, CCKBR, PPM1H, SHANK2, RASSF6, AGPAT4, DPP10, SET, POLA1, NAALAD2,
CGN, RHOU, MSH6, EML5, CLVS2, NASP, CHST9, KIF24, AADAT, ERBB3, APOC1, KIF15, PCDHA5, FZD3, RPS15A, HACD3, ASH2L, TCERG1, NEO1, GXYLT1, NDST3, KCNH8, NR6A1, MOB3B, SSXP10,
AGO1, ARID3A, CLDN19, CTPS2, EXPH5, RPS6, HS3ST3B1, SMLR1, SLC25A13, PTPN13, PRRC2C, RPL22, SLC5A12, SMC3, FAM3B, OLA1, KANK4, FARP1, NKX2-3, SOX11, MEX3A, CAPN13, TENM3, ESRP2, FREM2,
ZNF391, IGDCC3, ANKRD45, UTP3, ESRP1, DCX, RIMS2, RTF1, SOWAHA, RP11-325P15.2, RPL6, BBOX1, SALL4, AC012501.3, BMF, HDAC2, FANCI, TRPM6, CRHBP, NEK3, RPL31, S100A14, POU2F1, TCF20, WWC1,
DNMT3A, RAB25, PRDM1, CKAP2L, ZNF286A, PRR15L, BRCC3P1, POLD3, ARHGAP32, ZNF608, ARSL, ZNF280C, LRP2, CTC-359D24.3, HELLS, CSTF3, BCL11B, TTC3, HMGXB4, RP11-142C4.4, RBM47, UBE2R2, HIC2, BRD7, SPDL1,
FOXF1, MND1, CFDP1, HNRNPD, PROM1, PCDHB5, NPC1L1, EPSTI1, HNRNPA3, NLN, KIF12, TSPYL3, RP11-1275J23.3, PEG10, PRR14L, MTAPP2, ST8SIA3, XRN2, GMPS, RDM1, FIRRM, ZMYND8, DGKK, KRT19, ZNF730,
NFYA, GLYATL1P2, TET1, PCDH8, CTAGE3P, NETO2, TSPAN6, RP5-862P8.2, AKR1D1, ANP32B, GSTA1, LRATD1, DLX3, PCDHA12, TOP2A, CDKN1C, RP11-603J24.9, TAC3, IGF2BP2, CADM1, TMEM98, GATA3, MSH2, RAB17, URAD,
SLC39A2, SSBP3, SYT10, GOLM1, GULP1, TCF7L2, TMEM92, THG1L, SOFU1, E2F5, XKR6, RAD51AP1, TNFSF15, NUP50, RUBCNL, IVNS1ABP, PCDHA11, PRPF40A, MTF2, PLEKHH1, SIN3A, ELAVL4, CSE1L, ELOVL6, SLCO4C1,
MFAP1, PCDHA10, SLC13A5, SERBP1, PSKH2, QPRT, SYTL5, DEPDC1B, CPAP, DDX52, PCDHA3, CPSF3, REST, HPX, DSC2, GLCCI1, AGBL5, GLYATL1P4, ALDH7A1, GINS2, GID8, ATP8A2, CTSV, ZNF695, RPL14

Transcription factor: HNF4A (hepatocyte nuclear factor 4 alpha)
